microRNA set: loop of Henle development
Species: Homo sapiens
Database: miEAA, miRPathDB GO Biological process mature

microRNAs (5):
hsa-miR-1207-5p, hsa-miR-200c-3p, hsa-miR-4467, hsa-miR-4763-3p, hsa-miR-6820-5p
